Organism: Homo sapiens
Source: miEAA, GO Annotations indirect mature

microRNAs (79):
- hsa-miR-1976
- hsa-miR-940
- hsa-miR-6778-3p
- hsa-miR-520h
- hsa-miR-4478
- hsa-miR-93-5p
- hsa-miR-7160-5p
- hsa-miR-216b-5p
- hsa-miR-6873-3p
- hsa-miR-4731-5p
- hsa-miR-1290
- hsa-miR-4722-5p
- hsa-miR-302c-3p
- hsa-miR-4722-3p
- hsa-miR-4768-5p
- hsa-miR-3934-5p
- hsa-miR-4320
- hsa-miR-6822-5p
- hsa-miR-485-5p
- hsa-miR-4279
- hsa-miR-186-3p
- hsa-miR-7110-3p
- hsa-miR-6817-3p
- hsa-miR-106b-5p
- hsa-miR-373-3p
- hsa-miR-3658
- hsa-miR-520e-3p
- hsa-miR-1207-3p
- hsa-miR-520c-3p
- hsa-miR-6504-3p
- hsa-miR-6753-5p
- hsa-miR-8079
- hsa-miR-203b-3p
- hsa-miR-520b-3p
- hsa-miR-640
- hsa-miR-3929
- hsa-miR-520d-3p
- hsa-miR-6809-3p
- hsa-miR-526b-3p
- hsa-miR-520a-3p
- hsa-miR-101-3p
- hsa-miR-6750-5p
- hsa-miR-302e
- hsa-miR-5681b
- hsa-miR-6787-3p
- hsa-miR-7151-3p
- hsa-miR-5589-5p
- hsa-miR-17-5p
- hsa-miR-6884-5p
- hsa-miR-7113-5p
- hsa-miR-6807-5p
- hsa-miR-6727-3p
- hsa-miR-6506-5p
- hsa-miR-4768-3p
- hsa-miR-302a-3p
- hsa-miR-552-3p
- hsa-miR-20a-5p
- hsa-miR-6833-3p
- hsa-miR-1245a
- hsa-miR-302b-3p
- hsa-miR-20b-5p
- hsa-miR-6747-3p
- hsa-miR-372-3p
- hsa-miR-1827
- hsa-miR-4635
- hsa-miR-619-5p
- hsa-miR-520g-3p
- hsa-miR-5089-5p
- hsa-miR-106a-5p
- hsa-miR-150-5p
- hsa-miR-4649-3p
- hsa-miR-6893-5p
- hsa-miR-4494
- hsa-miR-302d-3p
- hsa-miR-512-3p
- hsa-miR-4774-5p
- hsa-miR-519d-3p
- hsa-miR-133a-5p
- hsa-miR-6808-5p

microRNA set: GPI-mannose ethanolamine phosphate phosphodiesterase activity (GO:0062050)
